# cytosolic ribosome

Organism: Canis lupus familiaris
Source: Gene Ontology annotations
Aspect: cellular component
Evidence codes: IBA biological aspect of ancestor; IEA electronic annotation

A ribosome located in the cytosol.

Genes annotated directly (2):
- RPS27A (ribosomal protein S27a): is active in, IBA | part of, IEA
- UBA52 (ubiquitin A-52 residue ribosomal protein fusion product 1): is active in, IBA | part of, IEA

Genes annotated directly: located in, IEA (34):
A0A8I3MFX5, A0A8I3MLF5, A0A8I3N3R7, A0A8I3NM65, A0A8I3P0Q5, A0A8I3PC62, A0A8I3PES0, A0A8I3PF44, A0A8I3PJX7, A0A8I3Q703, A0A8I3Q7M1, A0A8I3QZK3, A0A8I3RQY9, A0A8I3S4B1, A0A8I3S5Y0, LOC100856611, LOC106558045, LOC106559613, LOC106559752, LOC106559787, LOC119865194, LOC119867317, LOC119871403, RPS10, RPS15,
RPS17, RPS18, RPS20, RPS23, RPS26, RPS28, RPS29, RPS5, RPS8

Genes annotated directly: part of, IEA (18):
RPL9, RPL7A, RPL13, RPS12, RPL22, RPL28, LOC106558887, RPL24, RPS13, RPS27, RPL18A, RPS4X, RPL15, RPL19, RPL10A, RPL23, RPL14, RPL27

Genes annotated directly: is active in, IEA (12):
ASCC2, ASCC3, ETF1, GCN1, GSPT1, LTN1, NEMF, RIOK3, RNF10, RNF14, RNF25, USP10

Genes annotated directly: is active in, IBA (8):
A0A8I3NPP5, A0A8I3NUE4, A0A8I3P446, A0A8I3PFZ3, ISG15, LOC100685053, UBB, UBC

Genes annotated directly: located in, IEA | part of, IEA (5):
- RPS21 (ribosomal protein S21)
- RPS11 (ribosomal protein S11)
- RPS16 (ribosomal protein S16)
- RPS3 (ribosomal protein S3)
- RPS25 (ribosomal protein S25)

Further genes annotated to more specific terms (244):
LOC106558335, A0A8I3MSV8, LOC106559170, A0A8I3P848, A0A8I3PQX4, A0A8I3PIG4, LOC106559922, LOC100686620, LOC102156556, A0A8I3PCR9, LOC100686364, RPS24, RPS7, A0A8I3N7W1, RPL30, LOC102154781, A0A8I3PTV2, A0A8I3QM43, A0A8I3PTD7, LOC610388, LOC106557693, LOC119864483, A0A8I3MPT3, A0A8I3NR01, RPL10L,
LOC119872019, LOC106557682, LOC106558139, A0A8I3S3E7, LOC106558632, A0A8I3Q654, A0A8I3SCD0, A0A8I3N6Y5, A0A8I3MH53, LOC119865614, A0A8I3P1A7, A0A8I3QX28, A0A8I3ML69, A0A8I3PC01, RPS19, A0A8I3MP22, A0A8I3Q6C9, A0A8I3NBC5, LOC119876347, A0A8I3MIL1, A0A8I3RST2, A0A8I3MSN1, RPL34, A0A8I3MCP6, LOC106557657,
A0A8I3NAJ4, A0A8I3PR71, LOC119879425, A0A8I3NGL6, LOC119869157, EIF2A, LOC607844, LOC106559504, LOC119876965, RPLP1, RPL3, LOC100686592, A0A8I3S6U6, LOC100685290, A0A8I3S1K4, A0A8I3P526, A0A8I3Q534, A0A8I3MQ91, LOC119877482, LOC106559163, RPL29, A0A8I3RZY1, RPL36, RPL8, A0A8I3S0L3,
A0A8I3Q2V8, A0A8I3N5A6, A0A8I3RTS4, RPL36AL, A0A8I3Q5J8, A0A8I3MIG3, A0A8I3NYQ5, LOC479087, A0A8I3MFN0, LOC607191, RPL3L, A0A8I3PMH9, A0A8I3N4X8, DHX29, LOC106557880, A0A8I3RX87, A0A8I3Q4U6, A0A8I3PC64, A0A8I3NKT5, A0A8I3N9B2, A0A8I3QML4, A0A8I3NEV9, LOC106558419, A0A8I3P7V1, LOC119864693,
A0A8I3RZN9, LOC102155800, A0A8I3P0W3, A0A8I3NV43, LOC100856299, RPL12, A0A8I3NPC2, A0A8I3NRG8, RPL35, LOC119877541, A0A8I3P7N2, A0A8I3MY50, A0A8I3Q8U4, LOC111096978, A0A8I3P4S0, A0A8I3MYT3, A0A8I3MWI7, RPL38, A0A8I3N0Y6, A0A8I3PE87, RPLP2, A0A8I3N5V6, RPL7L1, A0A8I3PAX7, A0A8I3RWN5,
A0A8I3NJT5, A0A8I3MQA9, A0A8I3MY99, RPS2, A0A8I3PBF2, LOC111096443, LOC100683928, RPS9, A0A8I3MME4, A0A8I3NL41, A0A8I3PP26, LOC119881401, RPS3A, LOC119876411, A0A8I3PLT9, RPL32, RPS14, LOC100856351, A0A8I3S6U7, A0A8I3RQR8, A0A8I3P5J5, RPL37A, LOC106560013, LOC106559461, LOC100856765,
LOC100687166, RPL4, A0A8I3NWX5, A0A8I3S3N1, A0A8I3NM91, A0A8I3S048, A0A8I3PX95, A0A8I3MH57, A0A8I3QER7, A0A8I3PTW2, A0A8I3NXS2, A0A8I3MZ02, A0A8I3MTZ2, A0A8I3NXC5, LOC119870509, A0A8I3NNK8, LOC100855683, A0A8I3PNK6, LOC106558923, A0A8I3MJP9, A0A8I3P022, A0A8I3PFN8, A0A8I3MKB4, LOC119880471, A0A8I3Q483,
LOC106559080, A0A8I3SAH2, A0A8I3PEN2, LOC608703, A0A8I3MVA1, A0A8I3PHW2, RPL7, A0A8I3N0R0, RPL35A, LOC119873878, LOC111095093, A0A8I3PI52, A0A8I3Q1L2, A0A8I3NVU5, A0A8I3Q8U8, A0A8I3NNW4, LOC119868360, A0A8I3MYX0, A0A8I3PM43, A0A8I3PZL8, RPLP0, A0A8I3PMC8, RPS15A, A0A8I3PGP8, LOC106557771,
LOC106559663, A0A8I3PKS1, LOC102154393, LOC100687687, RPL10, A0A8I3NSI9, A0A8I3QWC8, LOC608162, A0A8I3RZX6, LOC100685685, RPSA, A0A8I3PHX4, A0A8I3N253, LOC102157323, A0A8I3QVP2, LOC119866623, A0A8I3PHB8, A0A8I3P308, LOC102153530, A0A8I3S3I3, A0A8I3NL12, A0A8I3NKF2, FAU, A0A8I3N3Q2, LOC100855547,
RPL13A, A0A8I3PHK6, A0A8I3P6U7, LOC119868317, A0A8I3NJK5, A0A8I3PFW4, A0A8I3NSS3, A0A8I3MUQ1, A0A8I3P934, LOC608750, A0A8I3N1E2, LOC490332, A0A8I3MIK7, LOC100682801, A0A8I3Q5J9, LOC102157274, RPL18, A0A8I3P7D0, LOC100684485

Identifier: GO:0022626
Parent terms: is a ribosome; part of cytosol
Child terms with annotated genes: cytosolic large ribosomal subunit (214); cytosolic small ribosomal subunit (82)
